GAD Gene-Disease Associations
Organism: Homo sapiens
Source: Harmonizome
Gene-disease associations curated from genetic association studies

## hypodontia
A tooth disease characterized by failure to develop on or more missing teeth. (Human Disease Ontology, DOID_0050591)
Genes: IRF6, PAX9

## varicose ulcers
disease cluster belonging to disease group unknown (Genetic Association Database)
Genes: ESR1, ESR2, F13A1, F2, F5

## craniocerebral trauma
Genes: APOE

## psa mrna expression
disease cluster belonging to disease group cancer (Genetic Association Database)
Genes: KLK3

## vinyl chloride monomer-exposure
disease cluster belonging to disease group unknown (Genetic Association Database)
Genes: CYP2E1, TP53, XRCC1

## anencephaly
Genes: MTHFR

## mutations in the atm gene
disease cluster belonging to disease group other (Genetic Association Database)
Genes: ATM

## anovulation and fecundity
disease cluster belonging to disease group reproduction (Genetic Association Database)
Genes: DRD2

## ataxia telangiectasia
OMIM mapping confirmed by DO. [SN]. (Human Disease Ontology, DOID_12704)
Genes: ATM, CFB, CFH, MRE11

## encephalitis
Encephalitis is a nervous system infectious disease characterized as an acute inflammation of the brain. The usual cause is a viral infection, but bacteria can also cause it. Cases can range from mild to severe. For mild cases, you could have flu-like symptoms. Serious cases can cause severe headache, sudden fever, drowsiness, vomiting, confusion and seizures. (Human Disease Ontology, DOID_9588)
Genes: APOE

## heteroallelic ceruloplasmin gene mutation
disease cluster belonging to disease group other (Genetic Association Database)
Genes: CP

## hepatopulmonary syndrome
Genes: CCL2, NOS3, PLAU, SERPINE2

## dysplastic nevus syndrome
OMIM mapping confirmed by DO. [SN]. (Human Disease Ontology, DOID_10041)
Genes: PLA2G6

## waldenstrom macroglobulinaemia
disease cluster belonging to disease group cancer (Genetic Association Database)
Genes: BCL6, WRN

## amnesia; memory disorders
disease cluster belonging to disease group unknown (Genetic Association Database)
Genes: APOE

## asthma eczema
disease cluster belonging to disease group immune (Genetic Association Database)
Genes: FLG

## asthma. atopy. atopic dermatitis
disease cluster belonging to disease group immune (Genetic Association Database)
Genes: CCL5

## atherosclerosis; thrombophilia
disease cluster belonging to disease group unknown (Genetic Association Database)
Genes: F2, F5

## diabetic neuropathies
Genes: VEGFA

## coronary vasomotor function
disease cluster belonging to disease group cardiovascular (Genetic Association Database)
Genes: NOS3

## flushing
Genes: ALDH2

## aneurysm, dissecting
Genes: LOXL1, MTHFR

## cardiovascular diseases; genetic predisposition to disease
disease cluster belonging to disease group cardiovascular (Genetic Association Database)
Genes: TP53

## myocardial infarct; lymphoproliferative disorders; restenosis
disease cluster belonging to disease group cardiovascular (Genetic Association Database)
Genes: ITGA2, ITGA2B, ITGB3

## hepatitis c; porphyria cutanea tarda
disease cluster belonging to disease group infection (Genetic Association Database)
Genes: HFE

## social stress
disease cluster belonging to disease group psych (Genetic Association Database)
Genes: BDNF

## diseases in twins; sex chromosome aberrations
disease cluster belonging to disease group unknown (Genetic Association Database)
Genes: MAOA

## autoimmune thyroiditis
An autoimmune disease of endocrine system that involves inflammation located_in thyroid gland caused by the immune system reacting against its own tissues. (Human Disease Ontology, DOID_7188)
Genes: TNFRSF25

## eye color
Color of the iris. (Experimental Factor Ontology, EFO_0003949)
Genes: HERC2, IRF4, NPLOC4, SLC45A2, TTC3, TYR

## posttraumatic stress disorder
An anxiety disorder which results from a traumatic experience that results in psychological trauma. (Human Disease Ontology, DOID_2055)
Genes: DRD2, FKBP5, SLC6A3, SLC6A4

